Disease: ovarian neoplasm
Species: Homo sapiens
Database: DisGeNET, all sources
UMLS: C0919267
Class: Neoplastic Process

Score 0.3 or more (134):
- BRCA2 (BRCA2 DNA repair associated)
- CTNNB1 (catenin beta 1)
- AKT1 (AKT serine/threonine kinase 1)
- BRCA1 (BRCA1 DNA repair associated)
- ERBB2 (erb-b2 receptor tyrosine kinase 2)
- KRAS (KRas proto-oncogene, GTPase)
- MLH1 (mutL homolog 1)
- MSH2 (mutS homolog 2)
- PIK3CA (phosphatidylinositol-4,5-bisphosphate 3-kinase catalytic subunit alpha)
- PTEN (phosphatase and tensin homolog)
- TP53 (tumor protein p53)
- OPCML (opioid binding protein/cell adhesion molecule like)
- CCNE1 (cyclin E1)
- ESR1 (estrogen receptor 1)
- SMARCA4 (SWI/SNF related BAF chromatin remodeling complex subunit ATPase 4)
- BRAF (B-Raf proto-oncogene, serine/threonine kinase)
- RAD51C (RAD51 paralog C)
- RAD51D (RAD51 paralog D)
- EPCAM (epithelial cell adhesion molecule)
- BRIP1 (BRCA1 interacting DNA helicase 1)
- CDH1 (cadherin 1)
- PRKN (parkin RBR E3 ubiquitin protein ligase)
- MSH6 (mutS homolog 6)
- PMS2 (PMS1 homolog 2, mismatch repair system component)
- RNF43 (ring finger protein 43)
- BABAM1 (BRISC and BRCA1 A complex member 1)
- CHMP4C (charged multivesicular body protein 4C)
- EGFR (epidermal growth factor receptor)
- FOLR1 (folate receptor alpha)
- MTOR (mechanistic target of rapamycin kinase)
- IL6 (interleukin 6)
- CXCL8 (C-X-C motif chemokine ligand 8)
- MYC (MYC proto-oncogene, bHLH transcription factor)
- PMS1 (PMS1 homolog 1, mismatch repair system component)
- MAPK1 (mitogen-activated protein kinase 1)
- STAT3 (signal transducer and activator of transcription 3)
- SKAP1 (src kinase associated phosphoprotein 1)
- MSLN (mesothelin)
- RRAS2 (RAS related 2)
- TIPARP (TCDD inducible poly(ADP-ribose) polymerase)
- MUC16 (mucin 16, cell surface associated)
- CDKN1B (cyclin dependent kinase inhibitor 1B)
- FASN (fatty acid synthase)
- TUBB3 (tubulin beta 3 class III)
- AKT2 (AKT serine/threonine kinase 2)
- SPARC (secreted protein acidic and cysteine rich)
- ZEB1 (zinc finger E-box binding homeobox 1)
- TERT (telomerase reverse transcriptase)
- TNFSF10 (TNF superfamily member 10)
- BIRC5 (baculoviral IAP repeat containing 5)
- XIAP (X-linked inhibitor of apoptosis)
- MET (MET proto-oncogene, receptor tyrosine kinase)
- STK11 (serine/threonine kinase 11)
- YAP1 (Yes1 associated transcriptional regulator)
- SULF1 (sulfatase 1)
- AREG (amphiregulin)
- CYP1B1 (cytochrome P450 family 1 subfamily B member 1)
- EDNRA (endothelin receptor type A)
- FGF1 (fibroblast growth factor 1)
- MAPK3 (mitogen-activated protein kinase 3)
- SKP2 (S-phase kinase associated protein 2)
- WNT7A (Wnt family member 7A)
- TP63 (tumor protein p63)
- GADD45A (growth arrest and DNA damage inducible alpha)
- MKI67 (marker of proliferation Ki-67)
- KLK10 (kallikrein related peptidase 10)
- SLC5A5 (solute carrier family 5 member 5)
- CAV1 (caveolin 1)
- MECOM (MDS1 and EVI1 complex locus)
- MAP2K1 (mitogen-activated protein kinase kinase 1)
- SOD2 (superoxide dismutase 2)
- TYMS (thymidylate synthetase)
- BNC2 (basonuclin zinc finger protein 2)
- ATP7B (ATPase copper transporting beta)
- ATR (ATR checkpoint kinase)
- BCL9 (BCL9 transcription coactivator)
- CCND2 (cyclin D2)
- NR5A1 (nuclear receptor subfamily 5 group A member 1)
- NME2 (NME/NM23 nucleoside diphosphate kinase 2)
- SLC2A1 (solute carrier family 2 member 1)
- SELENBP1 (selenium binding protein 1)
- ATG5 (autophagy related 5)
- HDAC6 (histone deacetylase 6)
- ATG7 (autophagy related 7)
- SPDEF (SAM pointed domain containing ETS transcription factor)
- DESI2 (desumoylating isopeptidase 2)
- ARL11 (ARF like GTPase 11)
- ALOX5 (arachidonate 5-lipoxygenase)
- ANXA3 (annexin A3)
- EREG (epiregulin)
- ERCC4 (ERCC excision repair 4, endonuclease catalytic subunit)
- HOXD1 (homeobox D1)
- IL6ST (interleukin 6 cytokine family signal transducer)
- NECTIN2 (nectin cell adhesion molecule 2)
- RBL2 (RB transcriptional corepressor like 2)
- SOD1 (superoxide dismutase 1)
- TLR4 (toll like receptor 4)
- TP53BP1 (tumor protein p53 binding protein 1)
- BAP1 (BRCA1 associated deubiquitinase 1)
- URI1 (URI1 prefoldin like chaperone)
- DYRK1B (dual specificity tyrosine phosphorylation regulated kinase 1B)
- DLC1 (DLC1 Rho GTPase activating protein)
- CAMKK2 (calcium/calmodulin dependent protein kinase kinase 2)
- JMJD6 (jumonji domain containing 6, arginine demethylase and lysine hydroxylase)
- ALOX12B (arachidonate 12-lipoxygenase, 12R type)
- AQP3 (aquaporin 3 (Gill blood group))
- ATF3 (activating transcription factor 3)
- CCNH (cyclin H)
- DOK1 (docking protein 1)
- ERCC6 (ERCC excision repair 6, chromatin remodeling factor)
- GRIK2 (glutamate ionotropic receptor kainate type subunit 2)
- HOXB9 (homeobox B9)
- HOXD9 (homeobox D9)
- HOXD11 (homeobox D11)
- IL11RA (interleukin 11 receptor subunit alpha)
- PIK3R1 (phosphoinositide-3-kinase regulatory subunit 1)
- PPP1CC (protein phosphatase 1 catalytic subunit gamma)
- ITGA8 (integrin subunit alpha 8)
- PRC1 (protein regulator of cytokinesis 1)
- SRSF10 (serine and arginine rich splicing factor 10)
- POP4 (POP4 ribonuclease P/MRP subunit)
- CDK12 (cyclin dependent kinase 12)
- HAUS6 (HAUS augmin like complex subunit 6)
- LRRC59 (leucine rich repeat containing 59)
- PRTFDC1 (phosphoribosyl transferase domain containing 1)
- TRMT11 (tRNA methyltransferase 11)
- WDR77 (WD repeat domain 77)
- PLEKHF1 (pleckstrin homology and FYVE domain containing 1)
- C19orf12 (chromosome 19 open reading frame 12)
- MACIR (macrophage immunometabolism regulator)
- LRRC46 (leucine rich repeat containing 46)
- KANSL1 (KAT8 regulatory NSL complex subunit 1)
- GPR150 (G protein-coupled receptor 150)
- SLC22A10 (solute carrier family 22 member 10 (gene/pseudogene))

Score 0.1 to 0.3 (161):
APC, CD82, SERPINC1, BARD1, RAD51, XRCC2, CHEK2, PALB2, FERMT3, HNF1B, ATM, CHEK1, FGFR2, NBN, PVT1, RELA, TGFBR2, WT1, DICER1, RAD51B, RAD50, FANCM, HAGLR, CDKN2B-AS1, HOXD3,
IDH1, LAMA3, LMNA, MAP3K1, KEAP1, SH2B3, ATAD5, WNT10A, ABRAXAS1, UBE2F, RSPO1, HAGLROS, ADARB2, PARP1, ALDH1A1, AR, CCND1, BCL2, BUB1B, CASP3, CD44, CDK2, CDKN1A, CDKN2A, COL11A2,
EGF, EPHB2, ERBB3, ERCC1, ESR2, EWSR1, EZH2, FOXO3, FLI1, FSHR, GBA1LP, GSTM1, HGF, HIF1A, HLA-B, HRAS, IDH2, IGF1, IGF2, IL10, KCNH1, KRT8, MDM2, MMP2, MMP9,
MRC1, MRE11, MT-CO2, MT-CYB, MTHFR, MT-TT, MTX1, MUC1, NCAM2, NME1, CNOT2, NOTCH3, NSF, PGR, ABCB1, PIK3CB, PIK3CD, PIK3CG, KLK6, PTH, PTGS2, PTK2, ATXN2, CCL2, CXCL12,
SPP1, TGFB1, TNF, TWIST1, VDR, VEGFA, WRN, CXCR4, MLLT10, HMGA2, ARID1A, PROM1, SNCAIP, PLEKHM1, FRY, WFDC2, RASSF1, FAN1, RALY, ZNF423, TBC1D9, TTC28, DNM3, MLH3, CD274,
MRPS18C, ACOXL, PAK6, NCLN, ZFTA, FRAS1, FBXO11, CMIP, USHBP1, TUBA1C, ANKLE1, NEK10, JAKMIP2-AS1, C11orf65, ADAMTS16, JAZF1, THSD7A, GPX6, BOD1L1, HNF1A-AS1, SLC9A9, SH2D4B, LINC00200, MIR145, MIR21,
MIR214, MIR4435-2HG, HOTAIR, CD24, UBE2F-SCLY, LINC00824, PRANCR, LINC02652, BUB1B-PAK6, MTCO2P12, H3P10

Score below 0.1, mostly text-mined (2247):
CLDN3, CYP1A1, EPHA2, FOXM1, GSTT1, NFE2L2, NFKB1, SERPINE1, AURKA, TP73, XRCC3, PPM1D, FBXW7, ARHGAP24, MALAT1, AMH, CEACAM5, CTAG1B, DNMT1, E2F1, GNRH1, GSTP1, IFNG, IL17A, KDR,
MMP7, PDCD1, MAP2K7, TGM2, NCOA3, KLK4, VTCN1, MTDH, MIR200C, ANXA2, BMI1, BSG, CLDN4, CSF1, CYP19A1, ERCC2, FLT1, GABPA, HMGB1, IGF1R, CXCR2, LEP, SMAD4, MMP14, MYD88,
POU5F1, SLPI, TEK, DIRAS3, ABCG2, GAB2, SIRT1, EMSY, COL18A1, NACC1, MIR137, MIR148A, MIR205, MIR34A, POU5F1P3, POU5F1P4, APEX1, BAX, CASP8, CDKN2B, COMT, CXADR, TIMM8A, FANCF, FN1,
GALT, GLI1, HK2, IL1B, ILK, ITGB3, MMP3, NOTCH1, NT5E, ROR1, PAEP, PLAU, PLG, PPARG, KLK7, BRD2, RPS6KB1, SCN1A, SNAI1, TGFBI, WNT5A, XRCC1, LPAR2, HPSE, FILIP1L,
KLK5, RSF1, SLC12A9, ANIB1, SLCO6A1, CTAG1A, NEAT1, GSTK1, MIR139, MIR182, MIR200A, COMMD3-BMI1, JAG1, AMHR2, KLK3, AXL, CASR, CLU, CRP, VCAN, CYP17A1, HBEGF, EDN1, ETS1, GRN,
HLA-G, HSPB1, HSPB2, IFI27, IL1A, IL1RN, IL18, ITGAV, ITGB1, LGALS3, LOX, LPA, MCAM, SCGB2A1, NEU1, ROR2, PAX2, PHB1, PKM, PTGS1, RAF1, MAP2K4, SOX2, TIMP1, VIM,
XPO1, ZNF217, PAX8, HSPB3, BAG3, ZEB2, NR1I3, IL24, KLRK1, FOXP1, PDCD4, HPGDS, OTUB1, TWNK, DNER, LINC01194, MIR125A, MIR146A, MIR152, MIR203A, MIR27A, MIR429, UCA1, KLRC4-KLRK1, ANGPT2,
ARR3, BCL2L1, BMP4, CASP9, RUNX3, CBS, CD34, CDC42, CDK4, CDK7, CDX2, COL11A1, KLF6, MAPK14, CTSB, CTSL, CYP1A2, CYP2C8, DAB2, DDB2, DNMT3A, TYMP, EEF1A2, EIF4E, ELAVL2,
EPHX1, F3, FGF2, FGFR4, GATA6, GNRHR, NR3C1, GSK3B, GSTM2, HSPA5, HTC2, CCN1, IL1R1, IL2, IL4, MCL1, MEN1, MMP1, NRAS, PAPPA, PRKAA1, PRKAR1A, PRKCA, PRKCI, PSMD9,
PTAFR, PTCH1, RBP1, SFRP1, SOX9, SPG7, SST, ST8, ST14, ADAM17, THY1, TUSC3, RNASET2, SPHK1, SQSTM1, BCL10, NEURL1, MSC, KL, ADIPOQ, ISG15, TRIM13, SEMA4D, CIB1, ZNRD2,
DCTN6, KLK8, SIRT3, BRD4, SMUG1, TMED7, SPA17, MEG3, ACKR3, RAB25, SCAF1, IL21, CCDC54, IL33, TICAM2, MIR141, MIR143, MIR25, MIR29B1, MIR29B2, MIR30C2, MIR340, MIR375, MIR506, MNX1-AS1,
CXADRP1, MIR1307, TMED7-TICAM2, SPRY4-IT1, PCAT1, LOC102724560, H3P23, ABCA4, ABO, ACTB, ADM, AHR, APOE, FAS, AQP5, ASNS, ATP7A, BCL3, CALCR, CD47, CGA, SLC31A1, CREB1, CCN2, DAXX,
DPH1, DUSP1, E2F2, LPAR1, ENG, FABP4, FAP, FGF7, FGFR1, FHIT, VEGFD, GPC3, CXCR3, HDAC1, HMGA1, HOXA7, HOXA9, HOXA10, ICAM1, IGFBP2, IGFBP3, IKBKB, INHA, ITGA5, KLK1,
KRT19, L1CAM, LGALS1, LHCGR, LTBP1, SMAD7, MDK, MDM4, ABCC1, MSH3, MT-CO1, NEK2, NFATC1, NGF, NTRK1, NTRK2, NTS, OGG1, PAK1, PBX1, PCNA, SERPINF1, CDK14, PGF, PITX2,
PMAIP1, POLE, PPP2R1B, PRKAA2, PRKAB1, PTBP1, PTPRC, RAC1, RB1, REST, RNASE3, RPE65, S100A10, S100B, CCL20, CXCL11, SRSF3, SHBG, SHMT1, SNAI2, SNCG, SP1, STAT1, TIMP2, TRPC3,
TSG101, UTRN, UVRAG, VCAM1, VEGFC, WEE1, AIMP2, TNFRSF10A, NRP1, MTA1, SLIT2, THEMIS2, GDF15, HDAC9, KIF14, SRA1, FST, ARID3B, POSTN, IGF2BP1, KHDRBS1, CXCR6, PPARGC1A, CKAP4, KLK11,
SIK2, RBFOX2, LPAR3, BBC3, NOB1, SETD2, SERTAD1, PSAT1, KLK14, IL22, UBR5, GDE1, WWOX, UGT1A1, TUG1, MARCHF1, CHFR, TCEAL7, LGR6, GAS5, TMPRSS3, SMYD3, MARCHF7, MUL1, LIN28A,
CGB5, CTCFL, CBLL2, LIN28B, MIR134, MIR142, MIR150, MIR155, MIR15A, MIR17, MIR193A, MIR199A1, MIR199A2, MIR19A, MIR206, MIR223, MIR30C1, MIR31, MIAT, ZFAS1, MIR133B, MIR335, MIR363, MIR193B, MIR497,
MIR503, MIR532, MIR613, HEY, MIR1271, ACTN4, ADAM10, ADH1B, ADRA1A, ADRA2B, AGTR1, ALCAM, AMBP, ANGPT1, ANXA6, BIRC2, BIRC3, APOA1, FASLG, AQP1, ARRB1, STS, BAD, BCHE, BDNF,
BMP7, BRS3, DDR1, CALB2, CAMP, CAPNS1, RUNX1, RUNX1T1, CBR1, ENTPD1, CD40, CD59, ADGRE5, CDH13, CDKN1C, CDKN2D, CDKN3, CDR2, CGB3, CEACAM3, CEACAM7, CHI3L1, CKB, CLCA1, CLIC1,
CMA1, CCR7, CP, CLDN7, CPOX, CRK, CRMP1, CSF2, CTNND1, CTSD, CYP3A4, CYP27B1, NQO1, DLG2, DNMT3B, DOCK1, ATN1, EN2, EPAS1, EPHA3, EPO, ERBB4, ERCC3, ERCC5, ESRRA,
ETV4, F2R, FCN2, FGF3, FGF8, FOXC2, FOXO1, FLT4, FOLR2, FOS, FOSL2, GAB1, GAS6, GATA4, GHRH, GJA1, GJB1, GNA12, SFN, GPR42, GRB7, CXCL1, PDIA3, GSN, GTF2H1,
GUSB, SERPIND1, HLA-DRB1, FOXA2, HOXA4, HOXD@, HPN, HPR, HSD17B1, HSD17B2, HSF1, HSPA1A, HSPA4, HSPA9, HSP90AA1, HSPD1, TNC, ID2, IGF2R, IGFBP1, IGFBP5, IL2RA, IL6R, IL7, IDO1,
IRS1, ISG20, JAK2, JUN, KCNMA1, KIT, LCP1, LIF, LIMK1, LMX1A, LRP1, MAGEA3, CD46, MAP3K5, KITLG, MGMT, MIF, MPO, MSMB, CEACAM6, NCK1, NFKBIA, NOTCH4, NTSR1, PEBP1,
PCSK6, PRDX1, PCDH9, SERPINA5, PDGFRA, PDK1, PIN1, PLAG1, PON1, PPA1, PPP2R1A, MAP2K6, PRL, PROS1, PRSS8, HTRA1, PSEN2, PSG2, PSMB8, PSMB9, PTGDS, PTPN11, RBM3, RBP4, RECQL,
REG1A, TRIM27, RGS10, ROCK1, ROS1, RRM2, S100A1, SATB1, CCL5, CCL18, CCL21, SIX1, SLC16A1, SLC22A3, FSCN1, SOX11, SPINK1, SPINT1, SSTR4, STC1, SULT1E1, TCF21, TRBV20OR9-2, TEAD1, TFAM,
TFAP2A, TFF1, TGFA, THBS1, THBS2, TIE1, TIMP3, TK1, TKT, TLR2, TNFRSF1A, TOP2A, TTR, UBE2N, SCGB1A1, NR1H2, VTN, WNT2B, XBP1, YWHAZ, TFPI2, ADAM12, MIA, FZD7, SPARCL1,
SNHG3, DOC2A, CUL4A, PIK3R3, DENR, STC2, SOCS1, EIF3A, BECN1, PEA15, ADAM19, TNFRSF10C, CFLAR, NR1I2, MBD2, SPAG9, CLDN10, PDCD5, TMSB10, PTTG1, KLF4, GRAP2, ROCK2, NPEPPS, APOBEC3B,
IKBKE, PUM1, HDAC4, PCLAF, MELK, TNFSF15, SCO2, ABI1, ABCB6, DNM1L, TRAP1, AGR2, AGPAT2, MRPL28, AHSA1, SPINT2, CTCF, USP39, PLK2, SEPTIN9, PGRMC1, LILRB1, SUB1, PRSS21, STIP1,
ADRM1, BTN3A2, PTP4A3, FSTL1, NID2, DAAM1, KDM6B, SIK3, SIRT5, SRRM2, PADI4, DAPK2, NUP62, BRMS1, RNF19A, TMEM158, WWTR1, CHD5, POLDIP2, KLK13, PRPF31, SERBP1, PELP1, DKK3, RBMS3,
MCAT, MCTS1, ATAD2, NXT1, PYCARD, ADGRE2, FOXP3, ING4, DCTN4, HSPA14, PHF20, TNFRSF12A, IL23A, HDAC7, IL17D, TLR9, SOX18, DGCR8, DDX4, DDIT4, DLL4, TRPM7, SYTL2, SOHLH2, FKBP14,
QRSL1, LAPTM4B, KLK15, KDM3A, RCC2, MYDGF, SUSD2, CTNNBL1, LTB4R2, EIF5A2, MUC13, PNO1, CHPT1, PNPLA2, SMURF1, GFOD3P, PBXIP1, RAB22A, ZNF350, TGIF2, GORASP1, CDCP1, GGCT, FSD1, GALNT14,
ARHGAP10, GGNBP2, NANOG, DHDDS, ASRGL1, PPP1R2C, CD276, HM13, NECTIN4, TRIM56, SPRY4, FSD1L, ING5, BRMS1L, DOT1L, MAK16, KDM2B, AFAP1-AS1, ATAD1, UBASH3B, HTRA3, CGB8, CYTOR, HELQ, CYGB,
CTHRC1, GSTO2, ACVR1C, VPS37A, LYPD4, AGR3, IMMP1L, IL27, H19, KLK9, POTED, TAS2R64P, USP17L2, C12orf75, MIRLET7A3, MIRLET7B, MIRLET7D, MIRLET7E, MIR149, MIR18A, MIR187, MIR191, MIR195, MIR200B, MIR211,
MIR22, MIR221, MIR23A, MIR23B, MIR27B, MIR28, MIR299, MIR34C, MIR96, MIR328, MIR370, MIR373, MIR378A, MIR381, MIR433, MIR489, MIR498, MIR508, MIR411, MIR551B, MIR572, MIR630, MIR661, MIR708, IQANK1,
LOC100288966, MIR1182, MIR1236, HOTTIP, MIR3064, LSINCT5, CDR1-AS, SNHG14, LOC111589215, H3P9, NAT2, SERPINA3, ACACA, ACHE, ACR, ACTG1, ACTG2, ACTL6A, ACTN3, ACVR1, ADRB2, AFM, AGER, APLNR, AHSG,
ALB, ALDH2, ALPP, AMPD3, ANPEP, ANXA1, ANXA4, ANXA5, ANXA11, AOX1, APAF1, APP, RHOA, RHOB, ARNT, BMAL1, ASS1, B2M, BACH1, BAGE, BCAT1, BCL6, BCL7A, BCR, CEACAM1,
BLM, BMP2, BMPR1B, BNIP3, BNIP3L, FOXL2, BPHL, KLF9, KLF5, BTF3P11, BTG1, BUB1, SERPING1, C3, C5AR1, VPS51, CA9, CACNB1, CALB1, CALCA, CALM1, CALM2, CALM3, CALR, CAMK4,
CAPN2, CAT, RUNX2, CBFB, SERPINA6, CBR3, CCK, KRIT1, CCNB1, CCNG1, CCNG2, CD1A, CD14, CD80, CD36, CD63, CD68, CD151, CDK1, CDC6, CDC25A, CDC25B, CDH6, CDH11, CDK5,
CDR1, CEBPA, CEACAM8, CHD2, CHGB, CHKA, CLN3, CCR1, CCR4, LTB4R, ABCC2, CNN1, CNR1, COL5A1, MAP3K8, COX5B, COX8A, CREBBP, CRH, CRHR1, CRKL, HAPLN1, CRYZ, CS, CSE1L,
CSF3, CSK, CSTB, CTBP1, CTBP2, CTNNA1, CTNND2, CX3CR1, CYP2A7, CYP2B6, CYP3A5, CD55, DAPK1, DCC, DCK, DCN, ACE, DDB1, AKR1C1, DDIT3, DDX1, DDX10, DECR1, DHFR, DLX1,
DLX4, DLX5, DMP1, DMRT1, DNAH8, DNM2, DPYD, SLC26A3, DSC3, DUSP3, DUSP4, DUSP5, DUSP6, DVL1, E2F3, E2F6, EEF1A1, EEF1B2P2, EFNA1, CELSR3, MEGF8, EIF4EBP1, EIF5, EIF5A, ELF3,
ELK1, EPHA1, EPHA5, EPHA7, EPHB4, EPOR, EPS8, NR2F6, ERN1, ERV3-1, ESRRB, ETFA, ETS2, ETV5, EYA2, F2RL2, F9, FANCA, FANCD2, ACSL3, FANCG, EFEMP1, FBP1, FEN1, FGF9,
FHL2, FOXG1, FLNA, FLNB, FMR1, FOSB, FRA6E, FRA7G, FRA9E, FRA16D, GAST, FUT1, G6PC1, GALNT3, GAPDH, GATA2, GATA3, GBE1, GBP1, GCHFR, KAT2A, GDF2, GDI1, GDNF, GGT1,
GJB2, GLB1, GCLC, GCLM, GLI2, GNAI2, GPC1, GPI, GPLD1, GPR4, GPER1, GPX3, GRB2, CXCL2, GRP, GSTA2, GSTZ1, H2AX, HARS1, HDAC2, HGFAC, NRG1, HLA-DMB, HLA-DOA, HLA-DQA1,
HLA-DRB3, HLA-E, HMGB3, HMMR, HMOX1, NR4A1, FOXA1, HNF4A, HOXA@, HOXA1, HOXA5, HOXA11, HOXC6, HP, ERAS, HRC, HSD11B2, HSPA1B, HSPA2, HSPE1, HUS1, ID1, ID4, IDE, IFNA1,
IFNA13, IL4R, IL12A, IL13RA2, IL15, IL16, TNFRSF9, IMPA1, INCENP, ING1, INHBA, CXCL10, INSL3, INSR, IRAK1, ITGA6, IRF2, IRF4, ITGA2, ITGAE, ITGAM, ITGB2, ITGB4, EIF6, ITGB8,
ITIH2, ITK, JAK1, JARID2, JUNB, JUND, KCNH2, KCNN3, KIF2A, KISS1, KIFC1, KRT5, KRT7, KRT9, KRT10, KRT17, LAMC2, STMN1, LCAT, LCK, LCN2, LDHA, LEPR, LGALS3BP, LIG4,
LMX1B, LNPEP, LPP, LRPAP1, LTF, LUM, LY75, TACSTD2, TM4SF1, NBR1, MARCKS, SMAD2, SMAD3, MAFD2, MAGEA1, MAN1A1, MAP4, MAPT, MEF2A, MEF2D, MAP3K3, MEST, MGAT3, CD99, CXCL9,
MME, MMP8, MMP13, MMP15, MMP19, MNAT1, MPP2, MSI1, MSN, MST1R, MSX1, MTF1, NUDT1, MTHFD1, MUC2, MUC4, MVD, MXI1, MYB, MYBL2, MYH6, MYO6, NCAM1, NDN, NEDD8,
NEDD9, NEFH, NEO1, NF2, NFE2, NFIL3, NFKBIB, NGFR, NID1, GNE, NME3, NQO2, NOS2, NOS3, NOTCH2, PNP, SLC11A2, NTRK3, DDR2, OPA1, TNFRSF11B, CLDN11, OVGP1, P4HB, PAK2,
PAK3, PAWR, PAX1, PCDH8, PCM1, PCNT, PCYT1A, PDE4A, PDGFB, PDGFRB, PDK4, ENPP2, PECAM1, PEG3, PF4, PFN1, PFN2, PGK1, SLC25A3, PI3, SERPINB5, PIM1, PIP, PLAGL1, PLAGL2,
PLAT, PLAUR, PLCG1, PLEC, PLK1, PLXNB1, PML, POLB, POLD1, POLR2A, POMC, PON2, POU4F3, PPARD, PPIA, PPP1R1A, PPP2R2A, PPP2R2C, PTPA, PPP2R5D, PRKACA, PRKCB, PRKDC, MAPK8, MAP2K2,
LGMN, PRSS3, PSAP, PSG5, PSME1, PTGER3, PTHLH, PTK6, PTK7, PTN, PTPN1, PTPN6, PTPN13, PTPRZ1, PXN, RAB5A, RAD52, RAP1B, RARA, PLAAT4, KDM5A, RBBP6, RENBP, RET, RNASE2,
RNASEL, RNF2, ROBO1, MRPL23, RPS6KA1, RPS7, CLIP1, RYK, S100A4, S100A6, S100A7, S100A11, S100P, SALL2, SAI1, SAT1, SERPINB3, SCD, CLEC11A, CCL8, CCL15, CCL22, CCL25, CX3CL1, SDC1,
SEC14L1, SELP, SEMG1, SFRP2, SFRP4, SFRP5, SFTPD, SGK1, ST6GAL1, ST3GAL1, STIL, SLC2A3, SLC2A5, SLC6A1, SLC6A8, SLC6A12, SLC22A2, SLIT3, SMARCA1, HLTF, SMARCE1, SMPD1, SNCA, SOAT1, SOS1,
SOX1, SOX3, SOX4, SPOCK1, SRC, SRD5A2, SREBF1, SRY, STAT4, SULT1A1, SYK, SYT1, TAP1, TARS1, CNTN2, TBCE, TBX15, ELOB, TBX3, TCF7L2, TCF12, DYNLT3, TEP1, TERC, NR2F2,
TFPI, TGFB3, TGFBR3, THBD, THPO, THRA, NKX2-1, TLE3, TLR1, TM7SF2, TPD52, TPM4, TPO, CRISP2, HSP90B1, TRAF2, TRO, TRPC1, TSC2, TTF1, TNFRSF4, UBB, UBC, UCHL1, UCHL3,
SLC35A2, UGT1A, UMOD, UQCRC1, UQCRFS1, USF1, USP1, VHL, EZR, NSD2, WNT11, XDH, XPA, XPC, SF1, ZNF143, ZBTB17, SLC30A1, PXDN, IL1R2, REEP5, ALDH5A1, TFEB, SEM1, NCOA4,
RASSF7, FOSL1, MFAP5, USP5, YEATS4, CDK2AP1, MLRL, USP11, USP9X, H4C9, TRRAP, AXIN2, CDC7, FZD1, FZD4, H2AC13, H2AC15, H2AC16, H2AC17, H2BC21, H3C1, H3C4, H3C3, H3C6, H3C11,
H3C8, H3C12, H3C10, H3C2, H4C1, H4C4, H4C6, H4C12, H4C11, H4C3, H4C8, H4C2, H4C5, H4C13, H4C14, SPOP, SRPX, ULK1, NCK2, SORBS2, RGS5, PARG, IFITM1, BARX2, FCN3,
LGR5, MKNK1, PDLIM4, PRKRA, PLA2G4C, RUVBL1, PLPP1, JRK, CHRD, ABCB11, TNKS, MBTPS1, CTNNAL1, ADAM15, CD164, TNFRSF14, TNFRSF6B, SNAP23, DLK1, TNFRSF11A, TNFRSF10B, FGF18, INPP4B, LIN7A, IQGAP1,
HDAC3, KAT2B, CDK5R1, ALDH1A2, APLN, PER2, CDC123, SLC5A6, CPNE3, BUD31, PRP4K, CCNA1, H3C7, H2AC11, USP13, F2RL3, MPZL1, SOCS3, UBE2M, DOK2, SLC13A2, PIAS2, CLDN6, CLDN1, USP14,
NMI, EBAG9, GCNT3, CD163, SNAP29, ITGBL1, PLAA, COX5A, NTN1, QKI, GSTO1, ITM2A, FHL5, RASAL2, KIF23, RPH3AL, CXCL14, SPAG7, BCAR1, NR1D1, CLOCK, AKAP12, PDIA4, MDC1, FAM53B,
N4BP1, GREB1, UTP14C, RASSF2, MTSS1, BMS1, SPOCK2, RB1CC1, SPATA2, ELMO1, MAGI2, SETDB1, NUAK1, MFN2, DLEC1, GFPT2, FGF19, RBX1, THOC1, AKT3, BCL2L11, FRAT1, CHAF1A, HUWE1, PTPRU,
CERT1, KIF20A, LRPPRC, TRIM28, DHRS2, EIF1, FLOT1, NBR2, SPRY1, STAG1, APC2, PAK4, ABCA7, KLF2, MICU1, SEMA3A, SYCP2, ANAPC10, NDRG1, NDC80, PRMT5, TAB1, CLEC10A, HOXB13, CREB3,
CARM1, FBLN5, CIB2, UBD, LAMTOR5, PROCR, OLFM4, AKAP3, CCT4, SMC2, TRIM16, IGF2BP3, IGF2BP2, STAG3, MASP2, GIPC1, NES, IQGAP2, CCR9, WASF3, FRS2, NEU3, PPP1R13L, LYVE1, RALBP1,
TOMM34, TMED2, MLLT11, KCNQ1OT1, COPS5, SLC27A2, OGFR, ABHD2, WWP2, CNMD, UBE2C, TOPBP1, KATNA1, BTN3A1, TBC1D8, KAT7, CORO1A, PSIP1, LZTS1, ZNF277, PKP3, NISCH, GALNT6, NXPH2, PTGDR2,
KLF8, VSIG4, PHB2, ACOT7, TUSC2, VASH1, FNDC3A, ZNF365, MMRN1, SIRT2, DKK1, TPX2, KDM2A, FAIM2, KDM4B, PPRC1, TTLL5, CDK19, EPB41L3, CIC, ATP11B, FAM168A, SYNE1, PSD3, LARP1,
ADNP, ANGPTL2, ABCB9, ICMT, PES1, ZNF281, TSPAN12, CASP14, RIGI, LDOC1, PPP1R15A, PLXNB2, BRD1, ZNF318, QPCT, BAMBI, TNFAIP8, PRDX5, IFFO1, CLIC4, NECTIN3, PNKD, CHMP2B, TENM4, FAM32A,
RAI14, TES, PHF19, FBXO5, EHF, GBGT1, GNL3, LATS2, CKAP2, LAMP3, AGO2, TNFRSF21, BMP10, BHLHE22, TOX3, ANGPTL3, RPS6KA6, TMEM97, HTRA2, TOR2A, TMEM14A, LINC00339, DROSHA, DNAJC15, BRD7,
ANKRD11, UHRF1, CARD10, SENP1, ICOS, PSMC3IP, HOOK2, LINC00312, PRICKLE4, EFEMP2, ERVW-1, KCNIP3, CTAG2, STOML2, CHST11, GAL, ADIPOR1, HSD17B12, IGF2-AS, TLR7, TLR8, SLC25A37, DACT1, CHST15, ZMYND10,
UCHL5, GULP1, HSD17B7, TRIAP1, VTA1, SIRT6, LSR, NLK, RAB23, UIMC1, FXYD5, FGFRL1, UNC93A, ADAMTSL4, EPB41L4A-DT, APBB1IP, EGLN1, PAF1, PCDHB17P, MARCHF5, XAF1, TRIM44, TRIT1, VPS13C, ESRP1,
CC2D1A, NSUN2, OCIAD1, SSH3, HCFC1R1, USP47, TMEM45A, ANO1, WRAP53, RIF1, GOLPH3L, RCBTB1, TRPV6, IL17RB, RBM38, SOX6, SLC39A4, NLRP2, HIF1AN, NPLOC4, CNDP2, PRR11, ZNF415, ST6GALNAC1, UBAP2,
USE1, ECHDC1, PBK, BAIAP2L1, NXF3, PCDHB3, PCDHA1, TEX11, RNF20, BEX4, PARD3, METTL3, DIABLO, BCCIP, TMPRSS4, RETN, GPR137, BDH2, C1GALT1, PMEPA1, CTNNBIP1, KMT5AP1, NUP107, CD248, PAK5,
SALL4, CEMIP, DANCR, AICDA, S100A14, BIRC6, TENM2, HEG1, MTA3, INTS2, MTUS1, MIB1, ZNF398, SEMA6A, IFT80, USP36, TRMT9B, KLHL1, CIP2A, HAMP, PTBP2, CXCL16, CREBZF, PBOV1, BACH2,
SRR, HEATR6, CHP2, GOLPH3, MOAP1, VSIR, DPEP2, ROBO3, PDLIM2, ARHGEF28, SOX17, HIF3A, NUCKS1, DEPTOR, MARCKSL1, WNK1, UBE2Z, DDA1, CHAC1, BBLN, SLC52A2, ADIPOR2, HMBOX1, MCPH1, RHBDF2,
HECTD3, VEPH1, MICALL2, HAND2-AS1, VASH2, EHMT1, CAMKMT, AGBL2, CSPP1, NEK11, ZNF671, WLS, GRHL2, ESRP2, RMI1, NRSN2, SPSB1, MUS81, TARS2, FER1L4, PDGFD, TET1, TSGA10, LIMD2, SETD7,
CLPTM1L, MAGED4B, SACK1D, MAP1LC3B, VMP1, NUAK2, RNF146, SHARPIN, SOX7, JAM3, ITCH, HMCN1, HDAC10, IMMP2L, SLC4A11, NCALD, REG4, ATRIP, KAT8, TCHP, HSDL2, L3MBTL3, SLX4, SPZ1, MYPN,
CBX2, TXNDC17, TRIM52, HAVCR2, NUDCD1, MIR22HG, SNHG12, H2BC12, KRT88P, NKD1, TSPYL5, NAV3, ABCC10, PLCZ1, PYGO2, RCCD1, RSAD2, UBXN11, CABLES1, MYLK3, TMEM88, SPECC1, NAPRT, FOXQ1, EPSTI1,
PRRT2, CDCA5, LARP4, CGB1, CGB2, WDFY2, MIMS2, NIBAN1, TWIST2, LINC00161, H4C16, SPPL3, TARS3, ZG16B, ZC3H18, MSI2, OSCAR, RBM45, SNTN, TRIM50, OTUD6A, FOXR2, GATA5, ZBTB46, EIF5AL1,
SPMIP5, CACUL1, E2F7, PWAR1, SIX5, CREB3L4, PHF13, IL23R, COMMD1, ZNF385B, CNTN4, SPINK13, FEZF1-AS1, PEBP4, STOML3, DDX53, BICDL3P, TET3, RPL22L1, LINC00504, PRSS55, MED19, OTUD1, ZUP1, OPN5,
FOXK1, LRWD1, SPDYA, IPMK, LINC01342, NAALADL2, TAB3, ASPM, FDCSP, LINC00515, IGSF9B, EWSAT1, SLC13A5, C20orf204, LINC00319, DLX6-AS1, SCAI, TRIM59, KRT6C, CCDC144NL, STING1, VSIG1, GOLGA6A, ACTBL2, MACC1,
SOX2-OT, PWAR4, GEN1, PRSS41, NSUN4, RPL10P17, TEX19, LINC02145, WDFY3-AS2, MIRLET7A2, MIRLET7C, MIR100, MIR106A, MIR107, MIR10A, MIR126, MIR130A, MIR130B, MIR132, MIR136, MIR140, MIR144, MIR15B, MIR183, MIR186,
MIR196A2, MIR19B1, MIR20A, MIR204, MIR208A, MIR212, MIR215, MIR216A, MIR217, MIR224, MIR301A, MIR302A, MIR30A, MIR30D, MIR320A, MIR34B, MIR93, MIR98, MIR99A, MIR17HG, PIM3, POTEKP, XRCC6P5, MIR338, MIR339,
MIR346, MIR376C, PALM2AKAP2, MIR361, MIR377, MIR382, MIR383, MIR423, MIR424, DUXAP9, DUXAP10, CT45A1, JPX, MIR448, H4C15, MIR18B, MIR490, MIR146B, MIR494, MIR495, MIR502, MIR486-1, POTEM, FLVCR1-DT, SCFV,
ANXA8, PRB2, NME1-NME2, SNHG20, MIR542, SNORD89, MIR552, MIR574, MIR590, MIR591, MIR595, MIR603, MIR614, MIR616, MIR622, MIR629, MIR634, MIR637, MIR654, MIR655, MIR663A, CASC8, ANXA8L1, MAGED4, POTEF,
ZBED5-AS1, NBAT1, CCR2, SNORD114-10, SNORD114-11, MIR758, MIR770, AD10, MIR298, VTRNA2-1, MIR873, MIR374B, MIR216B, MIR934, MIR940, MIR942, MIR543, MIR760, SYCE1L, AD12, LINC00092, LNCOC1, MIR1284, MIR1246, MIR1207,
MIR1270, MIR1294, MIR1181, MIR1180, MIR1908, MIR1290, MIR1244-1, MIR718, MIR762, MIR761, BACE1-AS, H3P41, LINC01133, LUCAT1, APELA, DSCAM-AS1, PCAT6, GIHCG, ADAMTS9-AS2, SNHG16, LINC01210, MICA, TMX2-CTNND1, TMPOP2, MIR4443,
ERVK-20, DNM3OS, NNT-AS1, LINC00702, ERVK-18, FALEC, PANDAR, CASC9, NCK1-DT, DARS1-AS1, MIR6126, MIR8073, MIR6780B, DLEU1-AS1, IRAIN, SOCAR, UPK3B, ERVK-32, LOC110806263, LINC02605, H3P13, H3P47
